Organism: Schizosaccharomyces pombe
Source: PomBase single-locus phenotype annotations

Genes whose perturbation gives this phenotype (1):
- its8 (pig-N family GPI synthesis protein): its8+ (wild_type, Overexpression, cell growth assay) PMID:11297516

Phenotype: resistance to BE49385A
An increased chemical resistance phenotype observed in the vegetative growth phase of the life cycle in which cells grow in the presence of a higher concentration of BE49385A (a GPI synthesis inhibitor, also called YW3548) than normal.
Identifier: FYPO:0004561
Synonyms: resistance to BE49385A during vegetative growth; resistance to YW3548; resistant to BE49385A
Parent terms: is a increased resistance to chemical during vegetative growth
